# lymphoblastoid cell line

Organism: Homo sapiens
Source: Enrichr library Tissue Protein Expression from ProteomicsDB
Set type: proteins with high abundance in a cell line or tissue by mass spectrometry
Resource: https://www.proteomicsdb.org/

Genes (301):
ASPHD2, ZNF263, SLC43A1, GOLGA6L2, PCDHAC2, P2RY14, STAG3, NKAPD1, GTSF1, FSCN2, CACNA1A, CFAP276, MUSK, THSD1, KDM4A, CHRM4, MPP2, AIPL1, IL27RA, FBXL12, GRIN1, DSEL, LY9, KRABD2, GRHL3,
ZBTB2, PUS3, CCDC38, TSPAN33, MBTD1, KCNJ16, ZNF613, TXNRD3, MKS1, ADGRG5, ZBTB24, CCDC28B, RTL9, NRG1, GRM5, NAP1L2, ORAI2, MAFG, TRAIP, WNT2B, DGKE, P2RY1, MAGEB2, SOX30, CCR6,
CLCNKA, CLEC17A, MARCHF6, RUNDC3B, ETNK1, GAS2, GGNBP2, UPF3A, TBX18, ZMYM6, CCR8, BBS12, CCR10, LRRC66, POU6F2, IL2RG, SUPT3H, POU2F2, MLLT3, PRDM12, ZNF569, RMI2, PALB2, FAM111B, RNF115,
ATAD2B, RGS11, POM121L2, FNDC11, DEUP1, EIF2AK3, TCP10L, SHANK1, ZNF226, ATXN7L1, C6orf141, PNMA3, ZBTB33, SH3BP5, TPH2, SHOC1, ADAT2, APLF, FKTN, RPUSD1, ZCCHC4, ERI2, GINS3, ZNF174, WDR88,
PCGF6, ZFTA, GDPD5, HELQ, KBTBD4, SECISBP2L, DLGAP1, NUFIP1, ATOSA, LINGO2, BNIP5, GPR15, FAM47A, NDFIP2, CHKA, TDRD6, MUM1, LRCH2, SCRT1, CNR2, PFKFB4, TSEN2, LRRC42, R3HCC1L, ZNF267,
TRIM34, HASPIN, DTHD1, AGXT2, FBXW11, ZBTB11, CCDC162P, FAM204A, PPP1R15A, GFOD2, HAPSTR1, TMEM82, ABHD13, TM4SF4, SH2D2A, SLC6A6, SNRNP48, ASB18, CD79B, ARMCX4, TTLL9, CENPM, SLC7A6, SHISA8, PSMC3IP,
DGKI, ORC1, GPRIN1, TNFSF14, PLPPR3, CEP192, CCDC112, TNKS, RPUSD4, RBM41, ZNF79, ZDHHC15, OGG1, TSEN54, NSMCE4A, FERRY3, CPLX1, SKOR1, MAK, ZCCHC2, GPR176, ZFPM2, BIRC5, CD80, RUBCN,
DAB1, GPRASP3, E2F1, ALOXE3, TP63, PPP1R26, SYCE3, ZBTB32, ZNF783, KIF6, CCDC121, ECD, MYBPC3, SLC61A1, IL3RA, EMID1, RDH16, GAPT, SIDT1, SH2D4B, CMIP, MLLT6, MSC, MGAT4C, ERAS,
HINFP, FBXO5, RIC8B, SGO2, SLC5A3, PCDHGA12, KLHL3, TAF1, ZNF788P, TRPV4, MIER3, SND1-IT1, CACNA2D4, DALRD3, SAMTOR, FBXO38, DNMT3B, RPE65, PIK3R6, POLN, HOXC11, SH2B2, LMBRD2, EME2, RAD9B,
RNF39, DSCAM, PMS2P1, CD83, ADGRA1, ADAT3, CNTN6, ZNF507, MRPL52, ZSCAN10, BPIFB6, SNX32, IGSF22, ZNF408, SESN2, SGK3, ZC3H12D, ERICH1, KBTBD8, APOBEC3D, BBS5, GNAT2, GCNT4, ACAP3, ZFR2,
NTNG2, GPR183, SERAC1, TRIM44, ZNF335, ZNF212, ADAM23, TFDP2, FAM171B, PTP4A3, CEP97, SNAPC3, C1orf159, PCDHGC4, HES1, PPP1R15B, SHCBP1, APOBEC3B, DYNC2I1, ANO2, SLC35D1, UPB1, USP22, SFT2D1, ARV1,
GAL3ST3, ZNF689, SYTL5, ZNF670, STXBP5L, CLIP4, ABCC13, TTC16, ARHGAP40, PLCE1, TRMO, TMEM67, BCDIN3D, FBXO45, METTL8, ZNF544, RCAN3, PMAIP1, TNFSF11, CLEC4A, PDCD7, DHDDS, ZNF789, GTSE1, SLX4,
BIRC3
